Organism: Homo sapiens
Source: Enrichr library PhenGenI Association 2021
Set type: genes mapped to variants associated with a trait
Resource: https://www.ncbi.nlm.nih.gov/gap/phegeni

Genes (104):
ADRA2A, AHCYL1, ALCAM, APOOL, ARF4P4, BTBD7P2, CCDC179, CCDC3, CDC14C, CDRT8, CEP68, CNTN4, CNTN4-AS2, CNTN5, COL11A1, CRIPT, DMAC1, DNAJA1P5, DPYD, DPYD-AS2, EEF1A1P2, EPS15P1, GOLGA7B-DT, GP6, GPAM,
GPC5-AS1, GPC6, GRIK3, GTF3A, HDGFL1, HECTD4, HIGD1AP2, HSD17B6, HSPA9P1, IFT57, IL1R2, IRAG1, JMJD1C, KCNQ1, KLHL7, KLHL7-DT, LDHAL6CP, LINC00922, LINC01550, LINC02914, LOC401478, LOC730100, LYPLAL1, MAGI2, MAP2,
MAPRE1P1, MEGF10, MIR100, MIR125B2, MIR4255, MIR4693, MIR8054, MRPL42P4, MTND1P36, NECAP1P1, NEK4P1, NEURL1, NME8, NOS1AP, NR0B1, PAGE4, PALMD, PAQR5, PDGFC, PEAR1, PMP22, PRKCH, PRNP, PTPRD, RASL11A,
RFX7, RNF32-DT, RPL23P5, RPL6P18, RPS18P10, RPS3AP23, RPS4XP2, RPS6P15, RSL24D1P5, SDK1, SEL1L, SEMA6D, SFRP5, SGCZ, SHH, SOCS5, SQOR, TASL, TBC1D15, TGFB2, TRE-CTC12-1, TRK-TTT2-1, TRK-TTT3-5, TRM-CAT3-1, UBE2DNL,
UBLCP1, USP27X-DT, VWC2, YWHAQP3

Gene list: Platelet Aggregation
